Organism: Homo sapiens
Source: Enrichr library Rare Diseases AutoRIF ARCHS4 Predictions
Set type: genes associated with a disease
Resource: https://amp.pharm.mssm.edu/geneshot/

Genes (200):
ABCA2, ABR, ACAP3, ADAM11, ADCY1, ADGRB2, ADGRL1, AGAP1, AGAP2, AGAP3, APBA2, APBB1, APC2, APLP1, ARHGAP33, ASPNAT, ATN1, ATP13A2, ATP1A3, ATP9A, ATXN7L3, B3GAT1, B4GALNT4, BRSK1, BRSK2,
BSN, BTBD2, CACNG7, CADM3, CADM4, CALM3, CAMKK2, CAMTA2, CASKIN1, CELF3, CERS1, CHD3, CIC, CLIP2, CLIP3, CLSTN3, CPLX1, CPLX2, CRTC1, CTIF, DGKZ, DIRAS1, DLG4, DNAJB2, DNM1,
DUSP8, DYNLL2, EEF1A2, ELAVL3, EPB41L1, EPN1, FAIM2, FAM131B, FAM168A, FAM171A2, FAM219A, FBRSL1, FBXL19, FBXO41, GABBR1, GDI1, GIT1, GNAO1, GNAS, GNB1, GRIN1, GSK3A, HCN2, HECTD4, HIP1R,
HPCAL4, IDS, INTS1, IQSEC1, ITPK1, KCNC3, KCNJ9, KCNQ2, KIAA0513, KIF1A, KIF3C, KIF5A, KIFC2, KLC2, LENG8, LMTK3, MADD, MAP3K10, MAPK8IP1, MAPK8IP2, MAPK8IP3, MAPRE3, MCF2L, MEGF8, MGAT3,
MGRN1, MINK1, MLLT1, MTCL2, MTSS2, NCAM1, NCDN, NCOR2, NCS1, NDRG2, NDRG4, NFIX, NISCH, NLGN2, NPIPA1, NPTXR, NRXN2, NSG2, NUMA1, NXPH3, NYAP1, OLFM1, PACS2, PALM, PCSK1N,
PDZD4, PI4KA, PIP5K1C, PKD1, PKD1P1, PLPPR2, PODXL2, PPFIA3, PPFIA4, PPP2R2C, PPP2R5B, PRR12, PRRC2A, PRRC2B, PSD, PSD2, RAB11B, RAB3A, RAB6B, RAI1, RALGDS, RAP1GAP, RIMS3, RNF187, RP5-1187M17.10,
RUNDC3A, SBF1, SCAF1, SCAMP5, SEPTIN3, SEPTIN5, SEZ6L2, SGSM2, SH2B1, SH3GLB2, SLC12A5, SLC22A17, SLC25A23, SLC35E2B, SLC8A2, SNAP91, SNPH, SNRNP70, SPTAN1, SPTBN2, SPTBN4, SRCIN1, SREBF2, SRRM2, STMN3,
STX1B, STXBP1, SV2A, SYN1, SYNGAP1, SYNGR1, SYP, TAOK2, THRA, TLE5, TMEM151B, TMEM59L, TNK2, TNPO2, TNRC18, TOM1L2, TPPP, TUBB4A, VAMP2, YWHAG, ZC3H7B, ZER1, ZMIZ2, ZNF316, ZNF865

Set: Mental retardation epilepsy bulbous nose
